bradyopsia 1
Homo sapiens, Alliance of Genome Resources disease annotations

A braydopsia that has material basis in homozygous or compound heterozygous mutation in the RGS9 gene on chromosome 17q24.

Identifier: DOID:0070363
Synonyms: PERRS1; prolonged electroretinal response suppression 1; RGS9-RELATED CONDITION; RGS9-RELATED DISORDERS
Parent terms: is a bradyopsia
Evidence codes: IAGP association of genotype and phenotype

Associated genes (1):
- RGS9 (regulator of G protein signaling 9): implicated, IAGP
